Organism: Homo sapiens
Source: miEAA, miRBase Seed family mature

microRNAs (1):
hsa-miR-496

microRNA set: GAGUAUU
